Organism: Xenopus laevis
Source: Alliance of Genome Resources disease annotations
Evidence codes: IEA electronic annotation

Associated genes (9):
- met.S (MET proto-oncogene, receptor tyrosine kinase S homeolog): marker via orthology, IEA based on MET (Hsa)
- slc2a2.S (solute carrier family 2 member 2 S homeolog): marker via orthology, IEA based on SLC2A2 (Hsa)
- slc2a2.L (solute carrier family 2 member 2 L homeolog): marker via orthology, IEA based on SLC2A2 (Hsa)
- igf1r.L (insulin like growth factor 1 receptor L homeolog): marker via orthology, IEA based on IGF1R (Hsa)
- mgmt.L (O-6-methylguanine-DNA methyltransferase L homeolog): implicated via orthology, IEA based on MGMT (Hsa)
- men1.L (menin 1 L homeolog): implicated via orthology, IEA based on MEN1 (Hsa)
- met.L (MET proto-oncogene, receptor tyrosine kinase L homeolog): marker via orthology, IEA based on MET (Hsa)
- mgmt.S (O-6-methylguanine-DNA methyltransferase S homeolog): implicated via orthology, IEA based on MGMT (Hsa)
- igf1r.S (insulin like growth factor 1 receptor S homeolog): marker via orthology, IEA based on IGF1R (Hsa)

Disease: gastrinoma
A neuroendocrine tumor that results in an overproduction of gastric acid.
Identifier: DOID:5577
Synonyms: gastrin cell tumour; Gastrinomas; Gastrin Producing Tumor; Gastrin-Producing Tumors; gastrin secreting tumor; malignant gastrinoma
Parent terms: is a neuroendocrine tumor; is a pancreatic endocrine carcinoma
Child terms with annotated genes: duodenal gastrinoma (1)
